Transcription factor: ZNF699 (zinc finger protein 699)
Species: Homo sapiens
Database: ChEA3 tissue library, other lower GI
Content: genes co-expressed with the factor in samples of this tissue

Co-expressed genes (300):
ZNF41, MFAP3, ZNF17, ALG10B, ZNF441, PFN1P2, RBM12B, HAUS6, ERI1, KANSL1L, CREB1, RBAK, ZNF736, ZNF354C, PDE6C, ZNF624, WHAMMP2, CEP85L, ZNF721, DNAJB14, MAP4K5, ZNF107, RAB11FIP2, AKAP11, ATF2,
CBR4, CRYZP1, TAS2R20, ZNF780B, PTAR1, ZNF286A, ASB4, TAF1A, PUS7L, TRIM23, ZNF510, SMC6, WDR89, TAS2R14, ZBTB44, ZNF254, GGNBP1, TMEM106B, USP37, GPR180, UBE3A, ZNF260, KLHL7, ZBTB33, EFCAB7,
ZNF12, LTN1, SMAD5, CDH12P2, POT1, G2E3, MANEA, RPS6KB1, CDC27, TRIM33, KATNAL1, CHML, ZFP1, ZFP28, PCNX4, ZNF184, NFAT5, CLOCK, ZNF614, CHIC1, OR11A1, RBM26, CCSAP, SMARCAD1, RPRD1A,
ZNF84, RC3H1, ZBTB1, ANGEL2, ERGIC2, WDR5B, HTRA4, RUFY2, PTPN4, MIB1, TUBE1, GABPA, NUFIP2, SIRT1, WDR35, ZNF420, VNN3P, MOSMO, INTS2, PTEN, RASA1, ZNF780A, ZBTB41, HACE1, BRAF,
RP11-474D14.2, PRMT3, RMP64, UBA6, SNX14, ZMYM2, TMEM184C, TIGD7, OSBPL8, NEDD1, ZBTB11, MARCHF7, TMEM167A, MINDY3, DDX6, ZNF28, KRABD5, ZNF75D, TMED8, GNPDA2, MAP3K2, ZNF112, MTMR7, ZNF140, DPY19L4,
HNRNPU, ZNF484, SLC35A5, ZNF594, PIAS2, AACSP1, BLZF1, FANCM, ZNF25, HECTD2, WRN, WDR36, PGGT1B, CH17-64J14.4, PHC3, MOB1A, MAP4K3, AL596220.1, MATR3, AEBP2, TLCD4-RWDD3, CASD1, TRNT1, LECT2, BCLAF1,
ZDHHC17, MTX3, ZNF654, RANBP6, MBTD1, CCNJ, DPY19L2P1, NUDT13, AASDHPPT, HCFC2, PRTG, PRKD3, SMARCA5, IPO11, ZNF678, ZBED5, ZNF709, NUP58, DIS3, ZNF638, FHIP2A, GYPE, TASOR, EPC2, FBXO30,
UBE2Q2, ZMYM1, SUV39H2, KRR1P1, ZNF680, YTHDC2, AC007000.10, RP11-526D8.11, CEP120, LATS1, PAXBP1, DZIP3, RNF138, FKTN, FBXO11, JMY, SMAD4, INSL4, MED13, ETAA1, FRS2, PLEKHA8, ZBTB26, RB1, AGPS,
MON2, RASA2, RC3H2, RP11-192M23.1, XPO1, XPO4, ZNF92, ZNF24, SOCS4, RFX3, MIER3, CTDSPL2, ZFYVE16, CACNA2D1, PPIP5K2, ZNF33A, CLK4, C2orf69, KLHL42, SNX16, ZNF256, CPSF6, WDR41, FAM13B, LNPEP,
RP11-219A15.1, GTF2A1, ZNF181, SLC36A4, EFCAB13, UHRF2, RICTOR, ZPBP2, ZFX, STRN, PTBP2, ZNF644, GLYAT, TRPC1, AFF4, CTC-493P15.2, AC008914.1, MFN1, KLHL9, ZNF37A, TENT2, MIER1, ZNF248, RP11-271K11.5, DIMT1,
ZBED8, BEND6, ZNF627, G3BP1, MAK16, MTFR1, SP3, TRAPPC13, HLTF, USP31, LEMD3, TRMT5, RANBP2, QKI, ZDHHC20, SLC30A6, BNIP2, SAMTOR, ZNF37BP, ZNF146, ZNF141, IFT70A, MKLN1, TOP2B, ZNF300,
RORA, SP4, HDX, TAOK1, OXR1, LARP4, KLHL28, WDR26, RBM27, ANKRD18EP, ABCA11P, NUP54, PURB, EIF2AK2, DMTF1, RP11-522B15.6, RNF217, APPBP2, ZNF117, ATAD1, CHM, ATRX, SCFD1, PAN3, MAP3K7
